Organism: Homo sapiens
Source: Gene Ontology annotations
Aspect: biological process
Evidence codes: IEA electronic annotation

Genes annotated directly (1):
- CFL1 (cofilin 1): involved in, IEA

GO term: positive regulation of protein localization to cell leading edge
Any process that activates or increases the frequency, rate or extent of protein localization to cell leading edge.
Identifier: GO:1905873
Synonyms: positive regulation of protein localisation in cell leading edge; positive regulation of protein localisation to cell leading edge; positive regulation of protein localization in cell leading edge; up regulation of protein localisation in cell leading edge; up regulation of protein localisation to cell leading edge; up regulation of protein localization in cell leading edge
Parent terms: is a positive regulation of protein localization; is a regulation of protein localization to cell leading edge
Regulates: positively regulates protein localization to cell leading edge
